Organism: Homo sapiens
Source: Probes & Drugs

Targets (5):
- ACVR1 (activin A receptor type 1): inhibitor; biochemical pActivity 7.62; cellular pActivity 7.6
- ACVRL1 (activin A receptor like type 1): inhibitor; biochemical pActivity 7.57; cellular pActivity 7.57
- BMPR1A (bone morphogenetic protein receptor type 1A): inhibitor; biochemical pActivity 5.93; cellular pActivity 5.93
- RIPK2 (receptor interacting serine/threonine kinase 2): biochemical pActivity 7.0
- TGFBR1 (transforming growth factor beta receptor 1): inhibitor; biochemical pActivity 5.52; cellular pActivity 5.16

Compound: LDN-214117
